T-cell lymphoma
Homo sapiens, Human Phenotype Ontology gene annotations

A type of lymphoma that originates in T-cells.

Identifier: HP:0012190
Synonyms: T cell lymphoma
Parent terms: is a Non-Hodgkin lymphoma
Child terms with annotated genes: Cutaneous T-cell lymphoma (3); Subcutaneous panniculitis-like T-cell lymphoma (1)

Genes with this phenotype in their diseases (8):
- CASP10 (caspase 10): Autoimmune lymphoproliferative syndrome (ORPHA:3261, occasional)
- FASLG (Fas ligand): Autoimmune lymphoproliferative syndrome (ORPHA:3261, occasional)
- MSH6 (mutS homolog 6): mismatch repair cancer syndrome 3 (OMIM:619097, 1/2)
- TTC7A (tetratricopeptide repeat domain 7A): gastrointestinal defects and immunodeficiency syndrome 1 (OMIM:243150, 8/8)
- MLH1 (mutL homolog 1): mismatch repair cancer syndrome 1 (OMIM:276300, 2/3)
- POLE (DNA polymerase epsilon, catalytic subunit): intrauterine growth retardation, metaphyseal dysplasia, adrenal hypoplasia congenita, genital anomalies, and immunodeficiency (OMIM:618336, 1/15)
- FAS (Fas cell surface death receptor): Autoimmune lymphoproliferative syndrome (ORPHA:3261, occasional)
- NBN (nibrin): Nijmegen breakage syndrome (OMIM:251260, 1/1); Nijmegen breakage syndrome (ORPHA:647, occasional)

Further genes annotated to more specific terms (4):
TNFRSF1B, CTLA4, HAVCR2, CD28
